# phosphotransferase activity, phosphate group as acceptor

Organism: Rattus norvegicus
Source: Gene Ontology annotations
Aspect: molecular function
Evidence codes: IDA direct assay; IEA electronic annotation; ISO sequence orthology

Catalysis of the transfer of a phosphorus-containing group from one compound (donor) to a phosphate group (acceptor).

Genes annotated directly (2):
- Ak1 (adenylate kinase 1): contributes to, IDA PMID:19049516
- Nme1 (NME/NM23 nucleoside diphosphate kinase 1): enables, IDA (has input geranyl diphosphate(3-); has input geranylgeranyl diphosphate(3-)) PMID:10952986; ISO

Genes annotated directly: enables, IEA (4):
Cmpk1, Ak3, Ak2, Ak4

Further genes annotated to more specific terms (27):
- Ak5 (adenylate kinase 5)
- Ak6 (adenylate kinase 6)
- Ak7 (adenylate kinase 7)
- Ak8 (adenylate kinase 8)
- Ak9 (adenylate kinase 9)
- Cmpk2 (cytidine/uridine monophosphate kinase 2)
- Dlgap2 (DLG associated protein 2)
- Dtymk (deoxythymidylate kinase)
- ENSRNOG00000062879
- Gm17949
- Guk1 (guanylate kinase 1)
- Ip6k1 (inositol hexakisphosphate kinase 1)
- Ip6k2 (inositol hexakisphosphate kinase 2)
- Ip6k3 (inositol hexakisphosphate kinase 3)
- Itpka (inositol-trisphosphate 3-kinase A)
- Itpkb (inositol-trisphosphate 3-kinase B)
- Itpkc (inositol-trisphosphate 3-kinase C)
- Nme2 (NME/NM23 nucleoside diphosphate kinase 2)
- Nme3 (NME/NM23 nucleoside diphosphate kinase 3)
- Nme4 (NME/NM23 nucleoside diphosphate kinase 4)
- Nme6 (NME/NM23 nucleoside diphosphate kinase 6)
- Pck1 (phosphoenolpyruvate carboxykinase 1)
- Pmvk (phosphomevalonate kinase)
- Ppip5k1 (diphosphoinositol pentakisphosphate kinase 1)
- Ppip5k2 (diphosphoinositol pentakisphosphate kinase 2)
- Rab11fip3 (RAB11 family interacting protein 3)
- Uap1 (UDP-N-acetylglucosamine pyrophosphorylase 1)

Identifier: GO:0016776
Parent terms: is a transferase activity, transferring phosphorus-containing groups
Child terms with annotated genes: inositol-1,3,4,5,6-pentakisphosphate kinase activity (1); inositol hexakisphosphate kinase activity (8); diphosphoinositol pentakisphosphate kinase activity (2); nucleoside diphosphate kinase activity (16); phosphomevalonate kinase activity (1); nucleoside triphosphate adenylate kinase activity (2); deoxynucleoside phosphate kinase activity, ATP as phosphate donor (8); farnesyl diphosphate kinase activity (2); nucleoside monophosphate kinase activity (14); protein serine pyrophosphorylase activity (1)
